Organism: Homo sapiens
Source: Human Phenotype Ontology gene annotations

Genes with this phenotype in their diseases (300):
- ABCD1: X-linked cerebral adrenoleukodystrophy (ORPHA:139396, frequent)
- ACTB: Baraitser-Winter cerebrofrontofacial syndrome (ORPHA:2995, very frequent)
- ACTG1: Baraitser-Winter cerebrofrontofacial syndrome (ORPHA:2995, very frequent)
- ADGRG1: Bilateral perisylvian polymicrogyria (ORPHA:98889, frequent)
- AFF2: FRAXE intellectual disability (ORPHA:100973, frequent)
- ALDH18A1: hereditary spastic paraplegia 9A (OMIM:601162)
- ALDOA: Glycogen storage disease due to aldolase A deficiency (ORPHA:57, occasional)
- ALMS1: Alström syndrome (ORPHA:64, frequent)
- ALPK3: cardiomyopathy, familial hypertrophic 27 (OMIM:618052, 2/14)
- AMACR: Congenital bile acid synthesis defect type 4 (ORPHA:79095, frequent)
- AMER1: Osteopathia striata-cranial sclerosis syndrome (ORPHA:2780, occasional)
- APTX: coenzyme Q10 deficiency, primary, 1 (OMIM:607426)
- ARL6: Bardet-Biedl syndrome 1 (OMIM:209900); Bardet-Biedl syndrome (ORPHA:110, frequent)
- ARVCF: 22q11.2 deletion syndrome (ORPHA:567, frequent)
- ARX: X-linked lissencephaly with abnormal genitalia (OMIM:300215)
- ASL: Argininosuccinic aciduria (ORPHA:23, frequent)
- ASPA (aspartoacylase): Mild Canavan disease (ORPHA:314918, frequent)
- ATP7A: Occipital horn syndrome (ORPHA:198, very frequent)
- AUTS2 (activator of transcription and developmental regulator AUTS2): Autism spectrum disorder due to AUTS2 deficiency (ORPHA:352490, frequent)
- B3GALNT2: Walker-Warburg syndrome (ORPHA:899, very frequent)
- B4GAT1 (beta-1,4-glucuronyltransferase 1): Walker-Warburg syndrome (ORPHA:899, very frequent)
- BBIP1: Bardet-Biedl syndrome (ORPHA:110, frequent)
- BBS1: Bardet-Biedl syndrome 1 (OMIM:209900); Bardet-Biedl syndrome (ORPHA:110, frequent)
- BBS10 (Bardet-Biedl syndrome 10): Bardet-Biedl syndrome (ORPHA:110, frequent)
- BBS12 (Bardet-Biedl syndrome 12): Bardet-Biedl syndrome (ORPHA:110, frequent)
- BBS2: Bardet-Biedl syndrome (ORPHA:110, frequent)
- BBS4: Bardet-Biedl syndrome (ORPHA:110, frequent)
- BBS5: Bardet-Biedl syndrome (ORPHA:110, frequent)
- BBS7: Bardet-Biedl syndrome (ORPHA:110, frequent)
- BBS9: Bardet-Biedl syndrome (ORPHA:110, frequent)
- BLM: Bloom syndrome (OMIM:210900)
- BRAF: Noonan syndrome (ORPHA:648, occasional)
- CA2: Osteopetrosis with renal tubular acidosis (ORPHA:2785, occasional)
- CACNA1H: Childhood absence epilepsy (ORPHA:64280, occasional)
- CBL: Noonan syndrome (ORPHA:648, occasional)
- CBLIF: Congenital intrinsic factor deficiency (ORPHA:332, frequent)
- CBS: Homocystinuria due to cystathionine beta-synthase deficiency (ORPHA:394, occasional)
- CCDC28B: Bardet-Biedl syndrome 1 (OMIM:209900)
- CDC45: Ear-patella-short stature syndrome (ORPHA:2554, occasional)
- CDC6 (cell division cycle 6): Ear-patella-short stature syndrome (ORPHA:2554, occasional)
- CDK4: primary autosomal recessive microcephaly 31 (OMIM:621507, 3/4)
- CDON: Midline interhemispheric variant of holoprosencephaly (ORPHA:93926, frequent); Lobar holoprosencephaly (ORPHA:93924, frequent); Alobar holoprosencephaly (ORPHA:93925, frequent); 2 more
- CDT1: Ear-patella-short stature syndrome (ORPHA:2554, occasional)
- CEP19: Bardet-Biedl syndrome (ORPHA:110, frequent)
- CEP290: Bardet-Biedl syndrome (ORPHA:110, frequent)
- CFAP418: Bardet-Biedl syndrome (ORPHA:110, frequent)
- CHRNA7: chromosome 15q13.3 microdeletion syndrome (OMIM:612001, 7/25)
- CHSY1: Temtamy preaxial brachydactyly syndrome (ORPHA:363417, occasional)
- CKAP2L: Filippi syndrome (ORPHA:3255, very frequent)
- CLTCL1: Congenital insensitivity to pain with severe intellectual disability (ORPHA:453510, frequent)
- COL4A1: Walker-Warburg syndrome (ORPHA:899, very frequent)
- COMT: 22q11.2 deletion syndrome (ORPHA:567, frequent)
- COQ2: coenzyme Q10 deficiency, primary, 1 (OMIM:607426)
- COX7B: Microphthalmia with linear skin defects syndrome (ORPHA:2556, occasional)
- CRIPTO: Midline interhemispheric variant of holoprosencephaly (ORPHA:93926, frequent); Lobar holoprosencephaly (ORPHA:93924, frequent); Alobar holoprosencephaly (ORPHA:93925, frequent); 2 more
- CRPPA: Walker-Warburg syndrome (ORPHA:899, very frequent)
- CTNNB1: Osteopathia striata-cranial sclerosis syndrome (ORPHA:2780, occasional)
- CYP27A1: Cerebrotendinous xanthomatosis (ORPHA:909, frequent)
- DAG1: Walker-Warburg syndrome (ORPHA:899, very frequent)
- DARS2: Leukoencephalopathy with brain stem and spinal cord involvement-high lactate syndrome (ORPHA:137898, occasional)
- DCC: Familial congenital mirror movements (ORPHA:238722, occasional)
- DGCR2: velocardiofacial syndrome (OMIM:192430)
- DGCR6: velocardiofacial syndrome (OMIM:192430)
- DGCR8: velocardiofacial syndrome (OMIM:192430)
- DIS3L2: Perlman syndrome (ORPHA:2849, very frequent)
- DISP1: Midline interhemispheric variant of holoprosencephaly (ORPHA:93926, frequent); Lobar holoprosencephaly (ORPHA:93924, frequent); Alobar holoprosencephaly (ORPHA:93925, frequent); 2 more
- DLL1: Midline interhemispheric variant of holoprosencephaly (ORPHA:93926, frequent); Lobar holoprosencephaly (ORPHA:93924, frequent); Alobar holoprosencephaly (ORPHA:93925, frequent); 2 more
- DMD: Duchenne muscular dystrophy (ORPHA:98896, very frequent)
- DNAJC21: Shwachman-Diamond syndrome 1 (OMIM:260400)
- DNAL4: Familial congenital mirror movements (ORPHA:238722, occasional)
- DPP9: hatipoglu immunodeficiency syndrome (OMIM:620331, 3/4)
- DPYD: Dihydropyrimidine dehydrogenase deficiency (ORPHA:1675, frequent)
- DTNA (dystrobrevin alpha): myopathy with myalgia, increased serum creatine kinase, and with or without episodic rhabdomyolysis 2 (OMIM:620971, 2/10)
- DVL1: Autosomal dominant Robinow syndrome (ORPHA:3107, occasional)
- DVL3: Autosomal dominant Robinow syndrome (ORPHA:3107, occasional)
- EBF3 (EBF transcription factor 3): Distal deletion 10q syndrome (ORPHA:96148, very frequent)
- EFHC1 (EF-hand domain containing 1): Juvenile absence epilepsy (ORPHA:1941, occasional)
- EHMT1: Kleefstra syndrome due to 9q34 microdeletion (ORPHA:96147, very frequent)
- EIF4A3 (eukaryotic translation initiation factor 4A3): Richieri Costa-Pereira syndrome (ORPHA:3102, occasional)
- ESS2: velocardiofacial syndrome (OMIM:192430)
- EXTL3: Skeletal dysplasia-T-cell immunodeficiency-developmental delay syndrome (ORPHA:508533, frequent)
- FANCF: Fanconi anemia complementation group F (OMIM:603467, 1/3)
- FARSB (phenylalanyl-tRNA synthetase subunit beta): Rajab interstitial lung disease with brain calcifications 1 (OMIM:613658, 7/7)
- FBXW7: developmental delay, hypotonia, and impaired language (OMIM:620012, 2/35)
- FGF8: Midline interhemispheric variant of holoprosencephaly (ORPHA:93926, frequent); Lobar holoprosencephaly (ORPHA:93924, frequent); Alobar holoprosencephaly (ORPHA:93925, frequent); 2 more
- FGFR1: Lobar holoprosencephaly (ORPHA:93924, frequent); Semilobar holoprosencephaly (ORPHA:220386, frequent)
- FIBP: Tall stature-intellectual disability-renal anomalies syndrome (ORPHA:500095, frequent)
- FKRP: Walker-Warburg syndrome (ORPHA:899, very frequent)
- FKTN (fukutin): Walker-Warburg syndrome (ORPHA:899, very frequent)
- FLT4 (fms related receptor tyrosine kinase 4): Milroy disease (ORPHA:79452, occasional)
- FOXH1: Midline interhemispheric variant of holoprosencephaly (ORPHA:93926, frequent); Lobar holoprosencephaly (ORPHA:93924, frequent); Alobar holoprosencephaly (ORPHA:93925, frequent); 2 more
- FOXP2: Isolated childhood apraxia of speech (ORPHA:209908, frequent)
- FSD1L: Retinitis pigmentosa 109 (OMIM:621656, 2/6)
- FZD2: Autosomal dominant Robinow syndrome (ORPHA:3107, occasional)
- GABRA1: Childhood absence epilepsy (ORPHA:64280, occasional)
- GABRB3: Childhood absence epilepsy (ORPHA:64280, occasional)
- GABRG2: Childhood absence epilepsy (ORPHA:64280, occasional); Self-limited epilepsy with centrotemporal spikes (ORPHA:1945, occasional)
- GALT: Classic galactosemia (ORPHA:79239, frequent)
- GAS1: Midline interhemispheric variant of holoprosencephaly (ORPHA:93926, frequent); Lobar holoprosencephaly (ORPHA:93924, frequent); Alobar holoprosencephaly (ORPHA:93925, frequent); 2 more
- GDI1: intellectual developmental disorder, X-linked 41 (OMIM:300849, 2/4)
- GLI2 (GLI family zinc finger 2): Midline interhemispheric variant of holoprosencephaly (ORPHA:93926, frequent); Lobar holoprosencephaly (ORPHA:93924, frequent); Alobar holoprosencephaly (ORPHA:93925, frequent); 2 more
- GLUD1 (glutamate dehydrogenase 1): Hyperinsulinism-hyperammonemia syndrome (ORPHA:35878, frequent)
- GMNN: Ear-patella-short stature syndrome (ORPHA:2554, occasional)
- GNPTAB: mucolipidosis type III, alpha/beta (OMIM:252600)
- GP1BB (glycoprotein Ib platelet subunit beta): 22q11.2 deletion syndrome (ORPHA:567, frequent)
- GRB10: Silver-Russell syndrome due to maternal uniparental disomy of chromosome 7 (ORPHA:96182, occasional)
- GRIA3: X-linked intellectual disability due to GRIA3 mutations (ORPHA:364028, frequent)
- GRIN2A: Early-onset epileptic encephalopathy and intellectual disability due to GRIN2A mutation (ORPHA:289266, frequent); Rolandic epilepsy-speech dyspraxia syndrome (ORPHA:163721, occasional); Self-limited epilepsy with centrotemporal spikes (ORPHA:1945, occasional)
- H19: Silver-Russell syndrome due to 11p15 microduplication (ORPHA:231144, occasional)
- HAL: Histidinemia (ORPHA:2157, very rare)
- HCCS: Microphthalmia with linear skin defects syndrome (ORPHA:2556, occasional)
- HDAC8: Wilson-Turner syndrome (ORPHA:3459, occasional)
- HERC2: Prader-Willi syndrome (OMIM:176270, very frequent)
- HINT1: Autosomal recessive axonal neuropathy with neuromyotonia (ORPHA:324442, very rare)
- HIRA: 22q11.2 deletion syndrome (ORPHA:567, frequent)
- HMGA2: 12q14 microdeletion syndrome (ORPHA:94063, very frequent)
- HPD: Tyrosinemia type 3 (ORPHA:69723, occasional)
- IFNG: Tuberous sclerosis complex (ORPHA:805, frequent); tuberous sclerosis 2 (OMIM:613254)
- IFT172: Bardet-Biedl syndrome (ORPHA:110, frequent)
- IFT27: Bardet-Biedl syndrome (ORPHA:110, frequent)
- IFT74: Bardet-Biedl syndrome (ORPHA:110, frequent)
- IGF2: Silver-Russell syndrome due to 11p15 microduplication (ORPHA:231144, occasional)
- IKBKG: Incontinentia pigmenti (ORPHA:464, occasional)
- IRF6: Isolated cleft lip (ORPHA:199302, very rare); Autosomal dominant popliteal pterygium syndrome (ORPHA:1300, occasional)
- ITPR1: aniridia-cerebellar ataxia-intellectual disability syndrome (OMIM:206700, 2/2)
- JAG1: Alagille syndrome due to a JAG1 point mutation (OMIM:118450)
- JMJD1C: 22q11.2 deletion syndrome (ORPHA:567, frequent)
- JRK: Childhood absence epilepsy (ORPHA:64280, occasional)
- KAT6B: Blepharophimosis-intellectual disability syndrome, SBBYS type (ORPHA:3047, very frequent)
- KCNA1: Episodic ataxia type 1 (ORPHA:37612, occasional)
- KCNJ2: Andersen-Tawil syndrome (OMIM:170390, occasional); Andersen-Tawil syndrome (ORPHA:37553, occasional)
- KCNJ5: Andersen-Tawil syndrome (ORPHA:37553, occasional)
- KDM2B: neurodevelopmental disorder with congenital cardiac defects and variable renal and ocular abnormalities (OMIM:621474, 1/4)
- KIF11: Microcephaly-chorioretinopathy-lymphedema syndrome (ORPHA:2526, frequent)
- KIFBP: Goldberg-Shprintzen megacolon syndrome (ORPHA:66629, very frequent)
- KLF13: chromosome 15q13.3 microdeletion syndrome (OMIM:612001, 7/25)
- KRAS: Noonan syndrome (ORPHA:648, occasional)
- LAMP2: Danon disease (ORPHA:34587, frequent)
- LARGE1: Walker-Warburg syndrome (ORPHA:899, very frequent)
- LAS1L: Wilson-Turner syndrome (ORPHA:3459, occasional)
- LEMD3: 12q14 microdeletion syndrome (ORPHA:94063, very frequent)
- LTBP1: cutis laxa, autosomal recessive, type 2E (OMIM:619451, 3/7)
- LTBP4: Duchenne muscular dystrophy (ORPHA:98896, very frequent)
- LYST: Chédiak-Higashi syndrome (ORPHA:167, occasional)
- LZTFL1: Bardet-Biedl syndrome (ORPHA:110, frequent)
- LZTR1: Noonan syndrome (ORPHA:648, occasional)
- MAGEL2: Prader-Willi syndrome due to maternal uniparental disomy of chromosome 15 (ORPHA:98754, frequent); Prader-Willi syndrome (OMIM:176270, very frequent); Prader-Willi syndrome due to paternal deletion of 15q11q13 type 2 (ORPHA:177904, frequent); 2 more
- MAN2B1 (mannosidase alpha class 2B member 1): Alpha-mannosidosis, infantile form (ORPHA:309282, very frequent)
- MAP2K2: Neurofibromatosis-Noonan syndrome (ORPHA:638, very frequent)
- MAU2: Cornelia de Lange syndrome 7 (OMIM:621570, 4/11)
- MBTPS2: Ichthyosis follicularis-alopecia-photophobia syndrome (ORPHA:2273, very frequent)
- MED13L: Developmental delay-facial dysmorphism syndrome due to MED13L deficiency (ORPHA:369891, frequent)
- MICU1: proximal myopathy with extrapyramidal signs (OMIM:615673, 15/15)
- MID1: Opitz GBBB syndrome (ORPHA:2745, frequent)
- MKKS: Bardet-Biedl syndrome (ORPHA:110, frequent)
- MKRN3: Prader-Willi syndrome (OMIM:176270, very frequent)
- MKRN3-AS1: Prader-Willi syndrome (OMIM:176270, very frequent)
- MKS1: Bardet-Biedl syndrome (ORPHA:110, frequent)
- MORC2: Autosomal dominant Charcot-Marie-Tooth disease type 2Z (ORPHA:466768, frequent)
- MRAS: Noonan syndrome (ORPHA:648, occasional)
- MSX1: Isolated cleft lip (ORPHA:199302, very rare)
- MT-CO1: MELAS (ORPHA:550, frequent)
- MT-CO2: MELAS (ORPHA:550, frequent)
- MT-CO3: MELAS (ORPHA:550, frequent)
- MT-ND1: MELAS (ORPHA:550, frequent)
- MT-ND4: MELAS (ORPHA:550, frequent)
- MT-ND5: MELAS (ORPHA:550, frequent)
- MT-ND6: MELAS (ORPHA:550, frequent)
- MT-TF: MELAS (ORPHA:550, frequent)
- MT-TH: MELAS (ORPHA:550, frequent)
- MT-TL1: MELAS (ORPHA:550, frequent)
- MT-TQ: MELAS (ORPHA:550, frequent)
- MT-TS1: MELAS (ORPHA:550, frequent)
- MT-TS2 (mitochondrially encoded tRNA serine 2 (AGU/C)): MELAS (ORPHA:550, frequent)
- MT-TW (mitochondrially encoded tRNA tryptophan): MELAS (ORPHA:550, frequent)
- MTHFR: Homocystinuria due to methylene tetrahydrofolate reductase deficiency (ORPHA:395, occasional)
- MTOR: Macrocephaly-intellectual disability-neurodevelopmental disorder-small thorax syndrome (ORPHA:457485, frequent)
- MYCN: Feingold syndrome type 1 (OMIM:164280); Feingold syndrome type 1 (ORPHA:391641, frequent)
- MYO5A: Neuroectodermal melanolysosomal disease (ORPHA:33445, very frequent)
- MYT1L: MYT1L-related developmental delay-intellectual disability-obesity syndrome (ORPHA:647799, frequent)
- NDN: Prader-Willi syndrome due to maternal uniparental disomy of chromosome 15 (ORPHA:98754, frequent); Prader-Willi syndrome due to paternal deletion of 15q11q13 type 2 (ORPHA:177904, frequent); Prader-Willi syndrome due to paternal deletion of 15q11q13 type 1 (ORPHA:177901, frequent)
- NDUFB11: Microphthalmia with linear skin defects syndrome (ORPHA:2556, occasional)
- NECTIN1: Isolated cleft lip (ORPHA:199302, very rare)
- NF1: Neurofibromatosis type 1 due to NF1 mutation or intragenic deletion (ORPHA:363700, frequent); neurofibromatosis-Noonan syndrome (OMIM:601321, 21/30); neurofibromatosis type 1 (OMIM:162200, 186/300); 2 more
- NODAL: Midline interhemispheric variant of holoprosencephaly (ORPHA:93926, frequent); Lobar holoprosencephaly (ORPHA:93924, frequent); Alobar holoprosencephaly (ORPHA:93925, frequent); 2 more
- NPAP1: Prader-Willi syndrome (OMIM:176270, very frequent)
- NPHP1: Bardet-Biedl syndrome (ORPHA:110, frequent)
- NRAS: Noonan syndrome (ORPHA:648, occasional)
- NSD1: 5q35 microduplication syndrome (ORPHA:228415, very frequent)
- NTN1: Familial congenital mirror movements (ORPHA:238722, occasional)
- NTRK1: Hereditary sensory and autonomic neuropathy type 4 (ORPHA:642, frequent)
- OCA2: Prader-Willi syndrome due to maternal uniparental disomy of chromosome 15 (ORPHA:98754, frequent); Prader-Willi syndrome due to paternal deletion of 15q11q13 type 2 (ORPHA:177904, frequent); Prader-Willi syndrome due to paternal deletion of 15q11q13 type 1 (ORPHA:177901, frequent)
- ORC1: Ear-patella-short stature syndrome (ORPHA:2554, occasional)
- ORC4: Ear-patella-short stature syndrome (ORPHA:2554, occasional)
- ORC6: Ear-patella-short stature syndrome (ORPHA:2554, occasional)
- OTC: Ornithine transcarbamylase deficiency (ORPHA:664, occasional)
- PAPPA2: Short stature, Dauber-Argente type (OMIM:619489, 2/2)
- PCGF2: turnpenny-fry syndrome (OMIM:618371, 2/2)
- PI4KA: Bilateral perisylvian polymicrogyria (ORPHA:98889, frequent)
- PIEZO2: Marden-Walker syndrome (ORPHA:2461, very frequent)
- PIGH: glycosylphosphatidylinositol biosynthesis defect 17 (OMIM:618010)
- PIK3C2A (phosphatidylinositol-4-phosphate 3-kinase catalytic subunit type 2 alpha): Oculoskeletodental syndrome (ORPHA:557003, frequent)
- PLCH1: Alobar holoprosencephaly (ORPHA:93925, frequent)
- POMGNT1: Walker-Warburg syndrome (ORPHA:899, very frequent)
- POMGNT2: Walker-Warburg syndrome (ORPHA:899, very frequent)
- POMK: Walker-Warburg syndrome (ORPHA:899, very frequent)
- POMT1: Walker-Warburg syndrome (ORPHA:899, very frequent)
- POMT2 (protein O-mannosyltransferase 2): Walker-Warburg syndrome (ORPHA:899, very frequent); POMT2-related limb-girdle muscular dystrophy R14 (ORPHA:206559, frequent)
- PRKD1 (protein kinase D1): congenital heart defects and ectodermal dysplasia (OMIM:617364, 1/3)
- PRMT7: Short stature-brachydactyly-obesity-global developmental delay syndrome (ORPHA:464288, frequent)
- PRNP: Familial Alzheimer-like prion disease (ORPHA:280397, very frequent)
- PRRT2: Paroxysmal exertion-induced dyskinesia (ORPHA:98811, occasional)
- PTCH1: Midline interhemispheric variant of holoprosencephaly (ORPHA:93926, frequent); Lobar holoprosencephaly (ORPHA:93924, frequent); Alobar holoprosencephaly (ORPHA:93925, frequent); 2 more
- PTDSS1: Lenz-Majewski hyperostotic dysplasia (ORPHA:2658, very frequent)
- PTPN11 (protein tyrosine phosphatase non-receptor type 11): Noonan syndrome (ORPHA:648, occasional)
- PWAR1: Prader-Willi syndrome (OMIM:176270, very frequent)
- PWRN1: Prader-Willi syndrome (OMIM:176270, very frequent)
- RAD51: Familial congenital mirror movements (ORPHA:238722, occasional)
- RAF1: Noonan syndrome (ORPHA:648, occasional)
- RASA2: Noonan syndrome (ORPHA:648, occasional)
- RDH11 (retinol dehydrogenase 11): Retinitis pigmentosa-juvenile cataract-short stature-intellectual disability syndrome (ORPHA:436245, frequent)
- RIT1: Noonan syndrome (ORPHA:648, occasional)
- RNF168: RIDDLE syndrome (ORPHA:420741, frequent)
- RNU4ATAC: Microcephalic osteodysplastic primordial dwarfism types I and III (ORPHA:2636, very frequent)
- RPS23: brachycephaly, trichomegaly, and developmental delay (OMIM:617412, 1/2)
- RRAS: Noonan syndrome (ORPHA:648, occasional)
- RRAS2: Noonan syndrome (ORPHA:648, occasional)
- RREB1: 22q11.2 deletion syndrome (ORPHA:567, frequent)
- RXYLT1 (ribitol xylosyltransferase 1): Walker-Warburg syndrome (ORPHA:899, very frequent)
- SBDS: Shwachman-Diamond syndrome 1 (OMIM:260400)
- SBF2: Charcot-Marie-Tooth disease type 4B2 (ORPHA:99956, occasional)
- SC5D: Lathosterolosis (ORPHA:46059, very frequent)
- SCAPER: Bardet-Biedl syndrome (ORPHA:110, frequent)
- SCLT1: Bardet-Biedl syndrome (ORPHA:110, frequent)
- SDCCAG8: Bardet-Biedl syndrome (ORPHA:110, frequent)
- SEC24C: 22q11.2 deletion syndrome (ORPHA:567, frequent)
- SH2B1: Proximal 16p11.2 microdeletion syndrome (ORPHA:261197, frequent)
- SHH: Midline interhemispheric variant of holoprosencephaly (ORPHA:93926, frequent); Lobar holoprosencephaly (ORPHA:93924, frequent); Alobar holoprosencephaly (ORPHA:93925, frequent); 3 more
- SIL1: Marinesco-Sjögren syndrome (ORPHA:559, very frequent)
- SIM1: 6q16 microdeletion syndrome (ORPHA:171829, frequent); SIM1-related Prader-Willi-like syndrome (ORPHA:398079, frequent)
- SIX3: Midline interhemispheric variant of holoprosencephaly (ORPHA:93926, frequent); Lobar holoprosencephaly (ORPHA:93924, frequent); Alobar holoprosencephaly (ORPHA:93925, frequent); 2 more
- SIX6: anophthalmia/microphthalmia-esophageal atresia syndrome (OMIM:206900)
- SKOR2: Valence-Farazi cerebellar ataxia syndrome (OMIM:621386, 1/1)
- SLC25A15 (solute carrier family 25 member 15): Hyperornithinemia-hyperammonemia-homocitrullinuria syndrome (ORPHA:415, frequent); ornithine translocase deficiency (OMIM:238970)
- SLC2A1: Paroxysmal exertion-induced dyskinesia (ORPHA:98811, occasional); encephalopathy due to GLUT1 deficiency (OMIM:606777)
- SLC2A10: Arterial tortuosity syndrome (ORPHA:3342, occasional)
- SMAD4: Myhre syndrome (ORPHA:2588, very frequent)
- SMARCA2: Nicolaides-Baraitser syndrome (ORPHA:3051, very frequent)
- SMC1A: Semilobar holoprosencephaly (ORPHA:220386, frequent)
- SMPD1: Chronic visceral acid sphingomyelinase deficiency (ORPHA:77293, very rare)
- SNHG14: Prader-Willi syndrome (OMIM:176270, very frequent)
- SNORD115-1: Prader-Willi syndrome (OMIM:176270, very frequent)
- SNORD116-1: Prader-Willi syndrome (OMIM:176270, very frequent)
- SNRPN: Prader-Willi syndrome due to maternal uniparental disomy of chromosome 15 (ORPHA:98754, frequent); Prader-Willi syndrome due to paternal deletion of 15q11q13 type 2 (ORPHA:177904, frequent); Prader-Willi syndrome due to paternal deletion of 15q11q13 type 1 (ORPHA:177901, frequent)
- SOS1: Noonan syndrome (ORPHA:648, occasional)
- SOS2: Noonan syndrome (ORPHA:648, occasional)
- SOX2: anophthalmia/microphthalmia-esophageal atresia syndrome (OMIM:206900)
- SPART: Autosomal recessive spastic paraplegia type 20 (ORPHA:101000, frequent)
- SPG11: Autosomal recessive spastic paraplegia type 11 (ORPHA:2822, very frequent); hereditary spastic paraplegia 11 (OMIM:604360)
- SPG7: Spastic paraplegia type 7 (ORPHA:99013, very rare)
- SPRED1: Legius syndrome (OMIM:611431); Legius syndrome (ORPHA:137605, frequent)
- SPRED2: Noonan syndrome (ORPHA:648, occasional)
- SRP54: Shwachman-Diamond syndrome 1 (OMIM:260400)
- SRPX2: Rolandic epilepsy-speech dyspraxia syndrome (ORPHA:163721, occasional); Bilateral perisylvian polymicrogyria (ORPHA:98889, frequent); Self-limited epilepsy with centrotemporal spikes (ORPHA:1945, occasional)
- SRSF1: neurodevelopmental disorder with dysmorphic facies and behavioral abnormalities (OMIM:620489, 1/1)
- STAG2: Alobar holoprosencephaly (ORPHA:93925, frequent); Semilobar holoprosencephaly (ORPHA:220386, frequent)
- STIL: Midline interhemispheric variant of holoprosencephaly (ORPHA:93926, frequent); Lobar holoprosencephaly (ORPHA:93924, frequent); Alobar holoprosencephaly (ORPHA:93925, frequent); 2 more
- SUGCT: Glutaric acidemia type 3 (ORPHA:35706, occasional)
- SYN1: X-linked epilepsy-learning disabilities-behavior disorders syndrome (ORPHA:85294, very frequent); epilepsy, X-linked 1, with variable learning disabilities and behavior disorders (OMIM:300491)
- TAF11: Isolated cleft lip (ORPHA:199302, very rare)
- TBX1 (T-box transcription factor 1): DiGeorge syndrome (OMIM:188400); velocardiofacial syndrome (OMIM:192430); 22q11.2 deletion syndrome (ORPHA:567, frequent)
- TCF4: Pitt-Hopkins syndrome (ORPHA:2896, very frequent)
- TCTN3: Orofaciodigital syndrome type 4 (ORPHA:2753, very frequent)
- TERC: dyskeratosis congenita, autosomal dominant 1 (OMIM:127550)
- TERT: dyskeratosis congenita, autosomal dominant 1 (OMIM:127550)
- TGIF1: Midline interhemispheric variant of holoprosencephaly (ORPHA:93926, frequent); Lobar holoprosencephaly (ORPHA:93924, frequent); Alobar holoprosencephaly (ORPHA:93925, frequent); 2 more
- THOC6: THOC6-related developmental delay-microcephaly-facial dysmorphism syndrome (ORPHA:363444, occasional)
- THRB: Resistance to thyroid hormone due to a mutation in thyroid hormone receptor beta (ORPHA:566243, frequent)
- TINF2: dyskeratosis congenita, autosomal dominant 1 (OMIM:127550)
- TMEM63A: leukodystrophy, hypomyelinating, 19, transient infantile (OMIM:618688, 1/4)
- TMEM94: intellectual developmental disorder with cardiac defects and dysmorphic facies (OMIM:618316, 10/10)
- TP63: Isolated cleft lip (ORPHA:199302, very rare)
- TRIM32: Bardet-Biedl syndrome (ORPHA:110, frequent)
- TRIO (trio Rho guanine nucleotide exchange factor): Micrognathia-recurrent infections-behavioral abnormalities-mild intellectual disability syndrome (ORPHA:476126, occasional)
- TSC1: tuberous sclerosis 1 (OMIM:191100); Tuberous sclerosis complex (ORPHA:805, frequent)
- TSC2: Tuberous sclerosis complex (ORPHA:805, frequent); tuberous sclerosis 2 (OMIM:613254)
- TTC8: Bardet-Biedl syndrome (ORPHA:110, frequent)
- TUBB2B: complex cortical dysplasia with other brain malformations 7 (OMIM:610031)
- TUBB3: fibrosis of extraocular muscles, congenital, 3A, with or without extraocular involvement (OMIM:600638, occasional)
- TUBB4A: leukodystrophy, hypomyelinating, 6 (OMIM:612438)
- TWNK: mitochondrial DNA depletion syndrome 7 (hepatocerebral type) (OMIM:271245)
- UBE3B: Oculocerebrofacial syndrome, Kaufman type (ORPHA:2707, very frequent)
- UFD1 (ubiquitin recognition factor in ER associated degradation 1): 22q11.2 deletion syndrome (ORPHA:567, frequent)
- WAS: Wiskott-Aldrich syndrome (ORPHA:906, frequent)
- WDPCP: Bardet-Biedl syndrome (ORPHA:110, frequent)
- WDR1: periodic fever, immunodeficiency, and thrombocytopenia syndrome (OMIM:150550)
- WNT5A (Wnt family member 5A): Autosomal dominant Robinow syndrome (ORPHA:3107, occasional)
- YY1AP1 (YY1 associated protein 1): Grange syndrome (ORPHA:79094, very frequent)
- ZFYVE26: Kjellin syndrome (ORPHA:100996, occasional)
- ZIC2: Midline interhemispheric variant of holoprosencephaly (ORPHA:93926, frequent); Lobar holoprosencephaly (ORPHA:93924, frequent); Alobar holoprosencephaly (ORPHA:93925, frequent); 2 more

Genes in whose patients this phenotype was looked for and not seen (1):
- RNU6ATAC (RNA, U6atac small nuclear): Mendez-Johnson immunoneurologic syndrome (OMIM:621585, 0/1)

Further genes annotated to more specific terms (52):
- VPS13D (vacuolar protein sorting 13 homolog D)
- CACNA1A (calcium voltage-gated channel subunit alpha1 A)
- PSEN1 (presenilin 1)
- NOTCH3 (notch receptor 3)
- C9orf72 (C9orf72-SMCR8 complex subunit)
- GCLC (glutamate-cysteine ligase catalytic subunit)
- INPP4A (inositol polyphosphate-4-phosphatase type I A)
- TBK1 (TANK binding kinase 1)
- PRKAR1B (protein kinase cAMP-dependent type I regulatory subunit beta)
- SPTBN1 (spectrin beta, non-erythrocytic 1)
- SARDH (sarcosine dehydrogenase)
- PNKP (polynucleotide kinase 3'-phosphatase)
- ELN (elastin)
- LRRC7 (leucine rich repeat containing 7)
- PLA2G6 (phospholipase A2 group VI)
- RFC4 (replication factor C subunit 4)
- NIPA2 (NIPA magnesium transporter 2)
- TREM2 (triggering receptor expressed on myeloid cells 2)
- PMPCA (peptidase, mitochondrial processing subunit alpha)
- MLXIPL (MLX interacting protein like)
- TCF12 (transcription factor 12)
- NIPA1 (NIPA magnesium transporter 1)
- STIM1 (stromal interaction molecule 1)
- APC (APC regulator of Wnt signaling pathway)
- KCNC3 (potassium voltage-gated channel subfamily C member 3)
- HNRNPA1 (heterogeneous nuclear ribonucleoprotein A1)
- TUBG1 (tubulin gamma 1)
- VPS41 (VPS41 subunit of HOPS complex)
- ADA2 (adenosine deaminase 2)
- SRY (sex determining region Y)
- SQSTM1 (sequestosome 1)
- CHCHD10 (coiled-coil-helix-coiled-coil-helix domain containing 10)
- HTT (huntingtin)
- FUS (FUS DNA/RNA binding protein)
- HNRNPA2B1 (heterogeneous nuclear ribonucleoprotein A2/B1)
- CYLD (CYLD lysine 63 deubiquitinase)
- VCP (valosin containing protein)
- GRN (granulin precursor)
- SPTAN1 (spectrin alpha, non-erythrocytic 1)
- CHMP2B (charged multivesicular body protein 2B)
- OPA3 (outer mitochondrial membrane lipid metabolism regulator OPA3)
- MAP1B (microtubule associated protein 1B)
- SLC2A3 (solute carrier family 2 member 3)
- PSMD12 (proteasome 26S subunit, non-ATPase 12)
- TMEM106B (transmembrane protein 106B)
- UBR5 (ubiquitin protein ligase E3 component n-recognin 5)
- BPTF (bromodomain PHD finger transcription factor)
- FRMD5 (FERM domain containing 5)
- TARDBP (TAR DNA binding protein)
- MAPT (microtubule associated protein tau)
- DNAAF4 (dynein axonemal assembly factor 4)
- APC2 (APC regulator of Wnt signaling pathway 2)

Phenotype: Specific learning disability
Impairment of certain skills such as reading or writing, coordination, self-control, or attention that interfere with the ability to learn. The impairment is not related to a global deficiency of intelligence.
Identifier: HP:0001328
Parent terms: is a Neurodevelopmental abnormality
Child terms with annotated genes: Dyscalculia (23); Dyslexia (35); Impaired visuospatial constructive cognition (35)
